Compound: PD232559
Species: Homo sapiens
Database: Probes & Drugs

Targets (8):
- AMPC: biochemical pActivity 6.15
- F2 (coagulation factor II, thrombin): biochemical pActivity 5.54
- FFP: biochemical pActivity 6.1
- KMT2A (lysine methyltransferase 2A): biochemical pActivity 5.22
- MEN1 (menin 1): biochemical pActivity 5.22
- POLB (DNA polymerase beta): biochemical pActivity 4.85
- PSMD14 (proteasome 26S subunit, non-ATPase 14): biochemical pActivity 5.63
- PTPN11 (protein tyrosine phosphatase non-receptor type 11): biochemical pActivity 4.8
